# TGIF2LY (TGFB induced factor homeobox 2 like Y-linked)

Organism: Homo sapiens
Source: ChEA3 tissue library, hematopoietic
Content: genes co-expressed with the factor in samples of this tissue

Co-expressed genes (300):
VCY, VCY1B, RP11-32D4.1, SMPX, ERVW-2, ANKRD30BP3, MICG, ESX1, VCX3A, BSNDP1, TGIF2LX, SLC6A19, CBX3P6, TENT5D, CTAG1B, CT83, PHF2P2, AC092642.1, PDIA2, RBMY1F, AC132479.4, MTCO2P3, ATP4A, FSTL5, RP11-408E5.6,
OR4N5, CDKN2A, AC004004.2, SSR3, RBMY1J, SPRR2F, MTCO1P42, AC000111.5, AC007115.3, RP11-27G13.4, VCX3B, USP24P1, CEACAMP4, MAGEA4, KCNK1, ZDHHC19, PCSK9, NKX2-4, LL22NC03-30E12.13, GATA5, RBMY1E, KRTAP19-6, AC097499.2, SPINT2, HMGB3P19,
AC006335.6, RP11-107P7.1, RP11-45H22.2, HNRNPDLP1, PRPF19P1, CTSLP4, OR9G9, USP9YP19, HIGD1AP4, RP11-756D7.1, ABHD17AP7, GMPS, OR7G15P, RP11-758B24.1, RP11-488I4.2, KRTAP3-3, RP11-536P16.5, CTD-2151A2.3, RP1-197O17.3, RP11-160K17.1, TSPY17P, RP11-955H22.2, RP11-484M3.5, RP11-378I6.3, PRAMEF28P,
RP4-667H12.4, COL18A1, RP11-552J9.11, RP11-1396O13.15, RP11-373F14.2, VCX2, TSPY18P, TSPY19P, POLR3KP1, AC006335.10, KRTAP20-1, TRIM60P10Y, MBD3L5, HNRNPDLP3, NOS2P4, RP11-507A3.1, AC009494.3, AC007274.2, AC087499.8, CXorf51A, CRPP1, RP11-42I10.3, IGHVII-62-1, RP11-483E23.12, RP11-536P16.11,
RP11-17E15.1, AC005042.1, AC006499.9, AC007322.5, AC008622.1, AC008641.1, AC011380.1, AC012363.1, AC016734.1, AC018902.1, AC022210.1, AC026449.1, AC055866.1, AC069499.1, AC073130.2, AC091304.1, AC098784.1, AC104581.1, AC105009.1, AC126407.1, AL049872.1, AL138751.1, AL158839.1, AL356135.1, AP001888.1,
CR759815.1, CR847794.1, CT476828.15, CT476828.7, CT476828.8, CTD-2031P19.4, GU182354.5, GU182358.3, HCG19P, IGHD1-1, IGHD1-14, IGHD1-20, IGHD1-26, IGHD1-7, IGHD1OR15-1A, IGHD1OR15-1B, IGHD2-21, IGHD4-11, IGHD4-17, IGHD4-23, IGHD4-4, IGHD4OR15-4A, IGHD4OR15-4B, IGHD5-12, IGHD5-18,
IGHD5-24, IGHD5-5, IGHD5OR15-5A, IGHD5OR15-5B, IGHD6-13, IGHD6-19, IGHD6-25, IGHD6-6, IGHD7-27, IGHV1OR16-2, IGHVIII-22-2, KRT18P53, NMTRS-TGA3-1, RP1-66C13.2, RP11-145M9.2, RP11-157B13.10, RP11-23E10.5, RP11-324E6.8, RP11-395E19.5, RP11-432M8.4, RP11-435I10.6, RP11-467N20.8, RP11-552E4.4, RP6-166C19.17, RP6-166C19.18,
RP6-166C19.20, RP6-166C19.23, RPL41P5, TRBD1, TRDD1, TRDD2, TRDD3, TSPY16P, USP9YP22, USP9YP24, WI2-1043J20.1, GS1-388B5.8, RP11-529J17.5, AC087651.1, RP11-627K11.5, FXYD6P3, TSPY21P, CH17-184J24.5, RP11-105L10.1, AC063956.1, AC063956.2, CTD-2057D4.2, CT47A6, RP13-177J6.1, RP13-177J6.2,
TRAPPC2P9, ELOCP13, RP1-37N7.7, RP5-1193P9.2, CTD-2579N5.4, KRTAP9-11P, RP11-485B17.12, CYP3A137P, AC010154.2, GU182354.3, CH17-223I5.7, DUX4L12, RP4-608O15.3, RP11-564H18.1, RP11-790L1.3, RP11-1236K1.11, KRTAP5-14P, RP11-492L8.1, RP1-202I21.3, AL135842.1, AP000351.4, CTB-147N14.7, KSR1P1, RP6-166C19.12, RP6-166C19.13,
RP6-166C19.15, RP6-166C19.16, RP6-166C19.19, RP6-166C19.21, REXO1L4P, RPS27AP14, RP11-568A7.1, RP11-932O9.3, AC007274.5, CTD-2194M22.1, RP11-153F5.2, SLC25A1P2, RP5-1014O16.9, RP1-232L24.5, GU182353.5, ELOCP5, PLA2G12AP2, RP11-657G5.2, RP11-726G23.8, RP11-167H9.1, GU182355.5, AC137527.2, RP11-1437A8.7, RP11-23E10.7, ELOCP4,
RP5-901A4.5, AC009947.2, RP1-138A5.2, RP11-144A16.4, OR9G2P, RP11-700E23.3, USP9YP8, GU182352.6, RP1-209B9.2, TSPY24P, RP11-75A5.1, AC004386.3, RP11-450H5.4, RP11-521D12.4, AGPAT5P1, RP1-107N3.2, AC007557.5, RP11-475F14.1, RP11-317O24.3, RP11-468N14.8, RP11-14J16.1, CTC-457E21.7, MTCO3P46, RP11-148O7.2, AC009518.3,
RP3-393B19.1, RP13-359K18.1, AC006445.1, RP11-121C1.1, RBM22P7, RP11-37O16.8, RCC2P2, TAAR7P, IGHVIII-25-1, ELOCP17, WBP1LP5, DEFB108E, AC009121.1, HLA-DQB3, HMGN1P34, CTD-2331H12.9, RP11-510N19.3, MRPS17P3, DEFB117, RP5-1021I20.7, GS1-388B5.6, IGHD2OR15-2A, IGHD2OR15-2B, ELOCP11, ELOCP16
